Phenotype: round face
Species: Mus musculus
Database: Mouse Genome Informatics, Mammalian Phenotype annotations of single-gene genotypes
Description: facial appearance is more circular than usual as viewed from the front
Identifier: MP:0030072
Synonyms: circular face; circular faces; round face shape; round faces; round facial appearance; round facial shape
Parent terms: is a abnormal face shape

Genes whose perturbation gives this phenotype (2):
- Ednra (endothelin receptor type A): Ednra<m1Mhda>/Ednra<m1Mhda> PMID:27671791
- Tnfsf11 (tumor necrosis factor (ligand) superfamily, member 11): Tnfsf11<tm1Pngr>/Tnfsf11<tm1Pngr> PMID:9950424
